HMDB Metabolites of Enzymes
Organism: Homo sapiens
Source: Harmonizome
Biomolecular interactions between metabolites and proteins, such as processing enzymes, curated from literature

## N-Acetyl-D-Glucosamine 6-Phosphate
An N-acyl-D-glucosamine 6-phosphate that is the N-acetyl derivative of D-glucosamine 6-phosphate. It is a component of the aminosugar metabolism. (Chemical Entities of Biological Interest Ontology, CHEBI_15784)
Genes: AMDHD2, GNPDA1, GNPDA2, GNPNAT1, NAGK, PGM3

## (24R)-Cholest-5-ene-3-beta,7-alpha,24-triol
A 7alpha,24-dihydroxycholesterol that has formula C27H46O3. (Chemical Entities of Biological Interest Ontology, CHEBI_50518)
Genes: CYP39A1

## Luteolin 7-O-[beta-D-glucuronosyl-(1->2)-beta-D-glucuronide]
Genes: GUSB

## Propinol adenylate
Genes: ACSS1, ACSS2, ACSS3

## D-1-Piperideine-2-carboxylic acid
Genes: PIPOX

## Delta 8,14 -Sterol
Genes: CYP51A1, TM7SF2

## O-Phospho-4-hydroxy-L-threonine
Genes: PSAT1

## Gamma Hydroxybutyric Acid
Genes: GABRB1, SLC16A1, SLC16A3, SLC16A7

## CL(18:2(9Z,12Z)/18:2(9Z,12Z)/18:2(9Z,12Z)/16:1(9Z))
Genes: APOH, CRLS1, LCLAT1

## CL(20:3(8Z,11Z,14Z)/18:2(9Z,12Z)/18:2(9Z,12Z)/18:2(9Z,12Z))
Genes: APOH, CRLS1, LCLAT1

## 5-hydroxy-2-oxo-4-ureido-2,5-dihydro-1H-imidazole-5-carboxylate
Conjugate base of 5-hydroxy-2-oxo-4-ureido-2,5-dihydro-1H-imidazole-5-carboxylic acid. (Chemical Entities of Biological Interest Ontology, CHEBI_58639)
Genes: URAD

## All-trans-13,14-dihydroretinol
A retinol that has formula C20H32O. (Chemical Entities of Biological Interest Ontology, CHEBI_52075)
Genes: RETSAT

## Vitamin K1 2,3-epoxide
Genes: GGCX, VKORC1

## 2-Hydroxyestrone-1-S-glutathione
Genes: GSTT2

## Dopamine 4-sulfate
Genes: SULT1A3

## 4-alpha-Methyl-5-alpha-cholest-7-en-3-one
A cholestanoid that is lathosterone bearing an alpha-methyl substituent at position 4. (Chemical Entities of Biological Interest Ontology, CHEBI_16495)
Genes: HSD17B7

## 4-Nitrophenyl phosphate
An aryl phosphate resulting from the mono-esterification of phosphoric acid with 4-nitrophenol. (Chemical Entities of Biological Interest Ontology, CHEBI_17440)
Genes: ALPI, ALPL, ALPP, ALPG

## cis-beta-D-Glucosyl-2-hydroxycinnamate
Genes: GBA3

## N-Acetylneuraminic acid 9-phosphate
An amino sugar phosphate that has formula C11H20NO12P. (Chemical Entities of Biological Interest Ontology, CHEBI_27438)
Genes: NANP, NANS

## Pyridoxine 5'-phosphate
A vitamin B6 phosphate that has formula C8H12NO6P. (Chemical Entities of Biological Interest Ontology, CHEBI_28803)
Genes: PDXK, PDXP, PHOSPHO2, PNPO

## 5-Amino-2-oxopentanoic acid
The 2-oxo-5-amino derivative of valeric acid. (Chemical Entities of Biological Interest Ontology, CHEBI_49268)
Genes: ACAA2, DAO

## CL(20:4(8Z,11Z,14Z,17Z)/20:4(8Z,11Z,14Z,17Z)/18:1(11Z)/18:1(11Z))
Genes: APOH, CRLS1, LCLAT1

## 6-Mercaptopurine ribonucleoside triphosphate
An organic molecule that has formula C10H15N4O13P3S. (Chemical Entities of Biological Interest Ontology, CHEBI_80611)
Genes: ITPA

## D-Serine
The R-enantiomer of serine. (Chemical Entities of Biological Interest Ontology, CHEBI_16523)
Genes: PSPH, SLC7A10, SRR

## N-Acetyl-L-tyrosine
The N-acetyl derivative of L-tyrosine. (Chemical Entities of Biological Interest Ontology, CHEBI_21563)
Genes: GLYAT, GLYATL1, GLYATL2

## 3 alpha,7 alpha,26-Trihydroxy-5beta-cholestane
Genes: CYP27A1

## 5alpha-Pregnane-3alpha,20alpha-diol
A corticosteroid hormone that has formula C21H36O2. (Chemical Entities of Biological Interest Ontology, CHEBI_81470)
Genes: AKR1C1, AKR1C2, AKR1C3

## Prostaglandin G2
A prostaglandins G that has formula C20H32O6. (Chemical Entities of Biological Interest Ontology, CHEBI_27647)
Genes: PTGS1, PTGS2

## trans-Dec-2-enoic acid
Genes: FASN

## 7-Methylguanosine 5'-phosphate
Genes: DCPS

